# mmu-let-7k

Organism: Mus musculus
Source: DIANA-TarBase v9

Targets supported by HITS-CLIP (154):
Acly, Actn1, Adam9, Alkbh8, Ankrd17, Ano10, Apoa2, Appbp2, Arhgap45, Arhgef3, Arl2, Atp1a1, Atp2a3, Atp2b1, Bcl2, Bltp2, C1galt1, C2cd5, Capza2, Ccn2, Ccna2, Ccnd2, Ccny, Cct6a, Cd69,
Chd2, Chd7, Chd8, Cinp, Cish, Ckap5, Cltb, Cmip, Cnot1, Cnot6l, Cog3, Cpd, Crk, Cs, Csnk1a1, Cul3, Dda1, Dgcr8, Dgkd, Dnajb11, Dnm2, Eea1, Ei24, Eif2a, Elf2,
Elmo2, Ep300, Epc1, F11r, Fbxo11, Fnbp1, Frrs1, Fyco1, G2e3, Gadd45gip1, Gen1, Gfpt1, Golm2, Gramd1b, H2ac20, Hectd1, Iffo2, Il6ra, Ilf3, Kansl3, Krt7, Lamp1, Lin54, Lmnb1, Lrrc32,
Lsm14a, Lsm2, Ly6a, Lyar, Mafg, Map3k7, Max, Mia3, Mindy2, Mtx2, Nkap, Nr3c1, Nrf1, Nubp1, Nucks1, Numb, Pbx2, Pdik1l, Pdzd11, Pdzd8, Pip5k1a, Pja1, Plag1, Plagl2, Polq,
Pom121, Ppp1cb, Prkacb, Prrc2c, Psip1, Psmb9, Qki, Rab1b, Rac1, Rasgrp1, Rbfox2, Rbl2, Rbm14, Rfx3, Rlim, Rock1, Satb1, Sav1, Sdc1, Secisbp2l, Sh3pxd2a, Slc25a25, Slc7a1, Smad4, Smg1,
Smug1, Snx18, Soat1, Spen, Ss18, St3gal1, Stambp, Stk40, Susd6, Taok1, Tbk1, Tdrd7, Terf2, Tgs1, Thy1, Tkt, Tln2, Tmbim6, Tmem214, Trim32, Tsr1, Xpot, Xrcc2, Yipf1, Zfp212,
Zfp217, Zfp358, Zfp629, Zranb2
